scavenger receptor binding
Homo sapiens, Gene Ontology annotations

Binding to scavenger receptors, a family of proteins that are expressed on myeloid cells and are involved in the uptake of effete cellular components and foreign particles.

Identifier: GO:0005124
Parent terms: is a signaling receptor binding
Aspect: molecular function
Evidence codes: IEA electronic annotation; IPI physical interaction

Genes annotated directly (4):
- FPR1 (formyl peptide receptor 1): enables, IEA
- FPR2 (formyl peptide receptor 2): enables, IPI with MARCO PMID:20141570
- GBA1 (glucosylceramidase beta 1): enables, IPI with SCARB2 PMID:25202012
- PDZK1 (PDZ domain containing 1): enables, IEA
